# L-homocysteine biosynthetic process

Organism: Candida dubliniensis CD36
Source: Gene Ontology annotations
Aspect: biological process
Evidence codes: IEA electronic annotation

The chemical reactions and pathways resulting in the formation of L-homocysteine.

Genes annotated directly (1):
- MET15 (bifunctional cysteine synthase/O-acetylhomoserine aminocarboxypropyltransferase): acts upstream of or within, IEA

Identifier: GO:0071269
Synonyms: L-homocysteine anabolism; L-homocysteine biosynthesis; L-homocysteine formation; L-homocysteine synthesis
Parent terms: is a sulfur amino acid biosynthetic process; is a serine family amino acid biosynthetic process; is a homocysteine metabolic process; is a non-proteinogenic amino acid biosynthetic process
